Organism: Homo sapiens
Source: Enrichr library DisGeNET
Set type: genes associated with a disease
Resource: https://www.disgenet.org

Genes (11):
MIR21, DUOX2, HT, ATP8B1, TRH, PDE8B, TPO, TSHR, TG, GNAS, ABCB11

Set: Subclinical hypothyroidism
